Inosine-5'-monophosphate dehydrogenase (IMPDH)
Therapeutic Target Database, successful target

Class: Short-chain dehydrogenases reductase

Drugs by highest clinical status
Approved: Thioguanine (intercalator); Enteric-coated mycophenolate sodium (inhibitor)
Phase 2: VX-944 (inhibitor)
Discontinued in Phase 1: IMS (modulator); R-1518 (modulator)
Investigative: EPB-415 (modulator)
